magnesium ion transmembrane transport
Drosophila melanogaster, Gene Ontology annotations

The directed movement of magnesium ion across a membrane.

Identifier: GO:1903830
Parent terms: is a magnesium ion transport; is a monoatomic cation transmembrane transport
Child terms with annotated genes: mitochondrial magnesium ion transmembrane transport (1); magnesium ion transport from cytosol to endoplasmic reticulum (1)
Aspect: biological process
Evidence codes: IBA biological aspect of ancestor; IDA direct assay; IEA electronic annotation; IMP mutant phenotype

Genes annotated directly (3):
- Ostgamma (Oligosaccharide transferase gamma subunit): involved in, IMP PMID:28814578; IBA
- spict (spichthyin): involved in, IEA
- uex (unextended): involved in, IDA (part of export across plasma membrane) PMID:33242000

Further genes annotated to more specific terms (2):
- l(2)k05819 (lethal (2) k05819)
- MME1 (Mitochondrial Magnesium Exporter 1)
